# Increased serum zinc

Organism: Homo sapiens
Source: Human Phenotype Ontology gene annotations

An increased concentration of zinc in the blood.

Genes with this phenotype in their diseases (2):
- PSTPIP1 (proline-serine-threonine phosphatase interacting protein 1): hyperzincemia with functional zinc depletion (OMIM:601979)
- SLC7A7 (solute carrier family 7 member 7): Lysinuric protein intolerance (ORPHA:470, occasional)

Identifier: HP:0011424
Synonyms: Hyperzincemia
Parent terms: is a Abnormal circulating zinc concentration
